# congenital muscular dystrophy-dystroglycanopathy type A13

Organism: Homo sapiens
Source: Rat Genome Database disease ontology annotations
Evidence codes: IAGP association of genotype and phenotype

A congenital muscular dystrophy-dystroglycanopathy type A that has material basis in homozygous or compound heterozygous mutation in B4GAT1 on 11q13.2.

Genes annotated directly (1):
- B4GAT1 (beta-1,4-glucuronyltransferase 1): IAGP from ClinVar; IAGP from OMIM; IAGP from ClinVar PMID:25741868; 1 more

Identifier: DOID:0111238
Synonyms: congenital muscular dystrophy-dystroglycanopathy with brain and eye anomalies type A13; MDDGA13; muscular dystrophy-dystroglycanopathy (congenital with brain and eye anomalies), Type A, 13; Walker-Warburg syndrome or muscle-eye-brain disease, B3GNT1-related; Walker-Warburg syndrome or muscle-eye-brain disease, B4GAT1-related; Walker-Warburg syndrome or muscle-eye-brain disease, B4GNT1-related
Parent terms: is a congenital muscular dystrophy-dystroglycanopathy type A
